Organism: Homo sapiens
Source: Harmonizome dataset DisGeNET Gene-Disease Associations
Set type: disease
Association: gene-disease associations curated from genetic association studies
Measurement: genetic association by data aggregation from genome-wide association and other genetic association studies

Genes (14):
ACOT12, EIF2B2, EIF2B1, RASGRF1, EIF2B3, EIF2B4, EIF2B5, EIF2S3, EIF2S2, GADL1, EIF2AK4, AZIN2, SOS1, EIF2S1

Gene list: Vanishing White Matter Disease
Link: https://www.disgenet.org/browser/0/1/0/C2960129
